# pyrimidine ribonucleotide biosynthetic process

Organism: Bos taurus
Source: Gene Ontology annotations
Aspect: biological process
Evidence codes: IBA biological aspect of ancestor

The chemical reactions and pathways resulting in the formation of a pyrimidine ribonucleotide, a compound consisting of nucleoside (a pyrimidine base linked to a ribose sugar) esterified with a phosphate group at either the 3' or 5'-hydroxyl group of the sugar.

Genes annotated directly (1):
- DHODH (dihydroorotate dehydrogenase (quinone)): involved in, IBA

Further genes annotated to more specific terms (21):
- AK9 (adenylate kinase 9)
- CAD (carbamoyl-phosphate synthetase 2, aspartate transcarbamylase, and dihydroorotase)
- CDA (cytidine deaminase)
- CMPK1 (cytidine/uridine monophosphate kinase 1)
- CTPS1 (CTP synthase 1)
- CTPS2 (CTP synthase 2)
- DCK (deoxycytidine kinase)
- NME1 (non-metastatic cells 1, protein (NM23A) expressed in)
- NME2 (NME/NM23 nucleoside diphosphate kinase 2)
- NME3 (NME/NM23 nucleoside diphosphate kinase 3)
- NME4 (NME/NM23 nucleoside diphosphate kinase 4)
- NME5 (NME/NM23 family member 5)
- NME6 (NME/NM23 nucleoside diphosphate kinase 6)
- NME7 (NME/NM23 family member 7)
- NME9 (NME/NM23 family member 9)
- UCK1 (uridine-cytidine kinase 1)
- UCK2 (uridine-cytidine kinase 2)
- UCKL1 (uridine-cytidine kinase 1 like 1)
- UMPS (uridine monophosphate synthetase)
- UPP1 (uridine phosphorylase 1)
- UPP2 (uridine phosphorylase 2)

Identifier: GO:0009220
Synonyms: pyrimidine ribonucleotide anabolism; pyrimidine ribonucleotide biosynthesis; pyrimidine ribonucleotide formation; pyrimidine ribonucleotide synthesis
Parent terms: is a pyrimidine nucleotide biosynthetic process; is a pyrimidine ribonucleotide metabolic process; is a ribonucleotide biosynthetic process
Child terms with annotated genes: UMP biosynthetic process (9); UDP biosynthetic process (3); UTP biosynthetic process (8); CTP biosynthetic process (14); CMP biosynthetic process (4); pyrimidine ribonucleotide salvage (7); CDP biosynthetic process (2)
